Organism: Homo sapiens
Source: KEA3, prePPI library
Content: binding partners predicted by PrePPI

Interacting proteins (412):
AAK1 ABL2 ACTA1 ACTA2 ACTC1 ACTG2 ACVR1 ACVR2B ADAMTSL1 ADRB2 AKT1 AKT2 AKT3 ALK ALPK2 ANLN APP ARAF ARHGEF11 ATP1A2 AURKA AXL BGN BMP10 BMP2K
BMPR1A BMPR2 BRSK2 BTK CALCRL CALD1 CAMK1 CAMK1D CAMK1G CAMK2A CAMK2B CAMK2D CAMK2G CAMK4 CAMKK1 CAMKK2 CAMKV CAMTA2 CASK CASQ2 CAV1 CCN2 CCND1 CCNG2 CCNP
CDC42BPA CDC42BPB CDC42BPG CDK10 CDK11B CDK13 CDK14 CDK15 CDK2 CDK3 CDK4 CDK5R1 CDKL1 CDKL2 CDKL3 CHUK CILK1 CIT CLK4 CNN1 CRYAB CSK CSNK1D CSNK1E CSNK1G2
CSNK2A1 CTNNB1 CTTN DAPK1 DAPK2 DAPK3 DCLK1 DCLK2 DCLK3 DDR2 DMPK DYRK1A DYRK1B DYRK2 DYRK4 EDN1 EDNRA EGFR EPHA1 EPHA10 EPHA3 EPHA8 EPHB6 ERBB3 ERN2
F2R FGF7 FGFR1 FGFR2 FGFR3 FGFR4 FLT1 FN1 FRK FYN GJA5 GJC1 GOPC GRB2 GRK1 GRK2 GRK4 GRK5 GRK6 GRK7 GSK3B GUCY2C GUCY2F HCK HCLS1
HDAC4 HIPK1 HIPK2 HIPK3 HSP90AA1 HSP90AB1 HSPB1 IKBKB IKBKE IL1B IL6ST ILK INSR INSRR IRAG1 IRAK1 IRAK2 ITGA1 ITGA2 ITGB3 ITGB5 JAK1 JAK3 JUN KALRN
KDR KIRREL1 KIT KSR1 KSR2 LATS1 LATS2 LIMK1 LIMK2 LMCD1 LMOD1 LMTK1 LRRK1 LTK LYN MAK MAP2K1 MAP2K2 MAP2K3 MAP2K5 MAP2K6 MAP2K7 MAP3K10 MAP3K11 MAP3K12
MAP3K13 MAP3K19 MAP3K2 MAP3K20 MAP3K3 MAP3K4 MAP3K7 MAP3K8 MAP4K1 MAP4K2 MAP4K3 MAP4K4 MAP4K5 MAPK1 MAPK11 MAPK12 MAPK15 MAPK3 MAPK4 MAPK6 MAPKAPK2 MAPKAPK3 MARK1 MARK2 MARK3
MARK4 MAST1 MAST2 MAST3 MAST4 MASTL MATK MELK MERTK MFAP3L MINK1 MKNK2 MLC1 MOK MOS MUSK MXRA5 MYBPC2 MYBPC3 MYBPH MYC MYH11 MYH9 MYL12A MYL9
MYLK2 MYLK3 MYO19 MYO3B MYOCD MYOF MYOM1 MYOM2 MYOT NCK1 NEK1 NEK10 NEK11 NEK2 NEK3 NEK4 NEK5 NEK6 NEK7 NEK9 NEXN NFASC NID1 NID2 NLK
NPR1 NPR2 NRBP1 NRBP2 NTM NTRK2 NTRK3 NUAK1 NUAK2 OXSR1 PAK1 PAK2 PAK3 PAK4 PDGFRA PDGFRB PDPK1 PEAK1 PHKG1 PHKG2 PIK3R1 PIM3 PINK1 PKMYT1 PKN1
PKN2 PKN3 PLCE1 PLK1 PLK2 PNCK POMK PPP1CB PPP1R12B PRAG1 PRKAA1 PRKACA PRKACB PRKACG PRKAR2B PRKCA PRKCB PRKCD PRKCE PRKCG PRKCH PRKCI PRKCQ PRKCZ PRKD1
PRKD2 PRKD3 PRKG1 PRKG2 PRP4K PSKH1 PSKH2 PTGS1 PTK6 PTK7 PTPRS PXK RET RIPK3 ROCK1 ROCK2 ROR1 ROR2 ROS1 RPS6KA2 RPS6KA3 RPS6KA4 RPS6KA6 RPS6KB1 RPS6KB2
RPS6KC1 RYR3 SBK1 SCYL1 SCYL2 SGK1 SGK2 SGK3 SIK2 SIK3 SLC8A1 SLIT2 SLK SMAD7 SMTN SNRK SORBS1 SORBS3 SPEG SRC SSPN STAT3 STK11 STK17B STK24
STK25 STK3 STK32B STK32C STK35 STK36 STK38 STK38L STK4 STK40 STKLD1 STRADB STYK1 SVIL TAOK2 TAOK3 TBCE TBCEL TBCK TCAP TEC TEK TESK2 TEX14 TGFBR1
TGFBR2 TIE1 TLN1 TNIK TNNC1 TNS1 TP53 TPM1 TPM2 TRIB1 TRIB2 TSSK1B TSSK2 TSSK3 TSSK4 TSSK6 TTBK1 TTBK2 TTN ULK1 ULK2 ULK3 ULK4 UTRN VCL
VEGFA VEGFB VEGFC VRK1 VRK3 VSTM4 WEE2 WNK2 YWHAB YWHAE YWHAQ YWHAZ

Kinase: MYLK (myosin light chain kinase)
